GO term: regulation of protein localization to cilium
Species: Sus scrofa
Database: Gene Ontology annotations
Description: Any process that modulates the frequency, rate or extent of protein localization to cilium.
Identifier: GO:1903564
Parent terms: is a regulation of protein localization
Regulates: regulates protein localization to cilium
Child terms with annotated genes: negative regulation of protein localization to cilium (3); positive regulation of protein localization to cilium (5); regulation of protein localization to ciliary membrane (3)
Aspect: biological process
Evidence codes: IEA electronic annotation

Genes annotated directly (1):
- CCDC66 (coiled-coil domain containing 66): involved in, IEA

Further genes annotated to more specific terms (8):
DRC4, CCDC88A, GRK2, CROCC, DZIP1, GDI2, EFCAB7, ARRB1
